PMC9992472-41467 2023 36735 MOESM5 ESM.xlsx-SOX11 OE 9H In SH-EP-Unnamed 7 SOX11
Homo sapiens, Enrichr library Rummagene transcription factors

Study: PMC9992472
Set type: gene sets mined from supplementary tables of open-access papers
Resource: https://rummagene.com/

Genes (690):
THBS1, ZFTA, ING1, PRKY, MEX3A, ZKSCAN1, B2M, CNFN, ATP11C, SOS2, YTHDF2, LDLRAD3, RFTN2, CRIPT, SMARCC1, FBLIM1, CCNJ, SH3BGRL2, ATP1B1, MYO6, SNX21, CEP170, TRIM25, IL21R, PLPP3,
MRAS, GOT1, RNF146, FOXA1, GPC2, APLP1, KLF16, SHF, TRIM13, PBXIP1, ZFAND5, MXI1, NCKAP1L, HKDC1, ANTXR1, LRCH2, ZNF358, GAS2L1, PHF2, SAMD13, CCDC77, NFX1, IRS1, ING4, PCDHB10,
TMEM250, SQSTM1, RBM24, DMRTA2, RBFOX2, CSF1, AMPD2, PLIN3, PALM, CEP97, BCL7A, ZNF618, PRKX, PNMA1, ZNF124, BDH2, PHF14, ORC6, DAB2IP, KANK2, TCEAL7, RGS12, PCDHB9, THAP11, CFI,
NOLC1, ZNF827, ZNF3, SCD, DYNC2H1, FSD1L, MARCHF5, TP53BP2, CTXN1, MMD, ASAH2, RBM15B, PDGFA, LARP1B, FKBP7, SPATA7, CLMP, LSS, CXADR, ZBTB34, VGLL4, CCZ1B, EPOP, JAZF1, FCHO2,
PHF6, SPC24, ARID4B, VNN1, PTPN21, EPC1, CRACD, RGS4, FSCN1, ZNF260, CAPS2, ARVCF, TM4SF1, MYADM, RANBP9, HECA, CYTH2, SYNPO, ING2, PRTG, AMOTL1, SLC2A1, KIAA1958, ABHD10, SOX9,
WNT7B, FASN, ZC3H12A, ELOVL6, MMP16, ZFAND6, DDX21, CREB3L4, TET2, FBXO32, PRRC1, ZNF880, CSRP2, ATP7A, PTGFR, FAM171A2, RRP12, TMTC4, FADS3, TGIF1, TUBB6, BPNT1, CTHRC1, LRRC20, AMIGO2,
KIF27, SLC14A1, RBBP9, ZNF292, KRT80, CLDND1, NUTF2, PBX1, ZNF32, WNT5B, ZFP36L2, CCZ1, SUSD5, USP6NL, HOXC4, NIBAN2, SMARCAD1, GRAMD1A, CPTP, ELFN2, AMPD3, HMGB3, PKM, NECTIN3, ACIN1,
PLEC, UNC13D, GAB4, TMEM98, PDE7A, RNF150, LRRC49, NSL1, COL5A2, EGR1, EIF4EBP2, HNRNPA0, IFT81, UBE2Q2, RASSF2, AARS1, KLHL23, DTNA, MMP11, PLEKHA8P1, AMOTL2, PADI1, PIM3, RPS6KA4, BLOC1S6,
ZFHX2, MAT2B, MLLT11, CDC40, BRIP1, DOCK10, PLEKHA4, MYL12A, MAST1, CD69, GNG2, EZH2, CDK5R1, DKK1, HMGN1, ZKSCAN8, SLC25A36, KANSL1L, EVL, CAMKK2, LHX8, TIA1, LYPD6, PTPN12, DUSP7,
PGM2L1, SNN, EBF1, BCAR1, FARP1, ZBTB33, CEBPB, NOP16, H2AC8, PPP3CA, POLB, ST6GAL1, DCK, ALPK2, BAZ1A, PLEKHH2, TUBB2B, APAF1, DPPA2, TRIM16, TRIP6, INTS8, MYD88, FADS1, ZNF670,
PHF20L1, MITF, CASP6, JMJD1C, TUBA1A, ABCC3, CBX2, KLF9, ZBTB8A, ATAT1, OSBPL8, MRPS18B, SLC2A3, ZNF703, BCL9L, SIRT7, SHOC1, SINHCAF, EHD1, ZSWIM6, KRABD5, INSIG1, FGF2, NARF, BHLHE41,
GPSM1, CCNJL, ZNF664, RBM4B, GJA1, KIDINS220, ZBED3, HMGA2, PHETA1, ANK3, BRD3, GPR37, TMEM237, SPATS2, CENPV, DDIT4, AHCYL2, GDPD1, DNAJB1, AGPAT4, IER2, RGL1, RBPJ, DNAJC22, DYRK1B,
HIBADH, AP5Z1, HDGFL3, DNTTIP1, H2AC4, IRF2BPL, VPS72, RAB26, MT2A, SLC25A24, TCEAL9, CERS5, KLHL24, PCGF3, ALG10B, FMO3, TNRC6B, TMEM158, LRFN4, DPF2, CBX1, CITED2, CBR4, TRAF4, CSRNP2,
HILPDA, USP22, SERPINE1, KDM7A, RBM41, DHCR24, ATXN7L2, CDR2L, RRS1, ZBTB7A, LRRC8A, ZNF217, TMEM86A, KCNJ2, RYBP, IRF1, GMFG, SVBP, CTTNBP2NL, ZC3H10, UBE2E3, ZNF286A, AHNAK, APOL6, FAM227A,
SHROOM3, ZNF136, WDR26, STMN1, SRGAP3, PLEKHG4, PPM1L, ZNF493, SCG5, KHDRBS1, TXNRD1, SEMA6C, CUTC, LIMD2, MLLT3, MYB, EFHD2, ZKSCAN4, RNF182, DDAH2, PLXNB1, PHLDA3, FGFRL1, MEX3D, LMBR1L,
UQCC6, SEPTIN6, GBP2, ADGRL2, SLC6A16, JPT2, MLPH, TBXA2R, ZNF600, DBN1, GCLM, ALG10, PCMTD1, ZC2HC1A, SOX12, DUSP10, HMGCS1, KDM5B, EPS8L2, SRF, SAP30, KIAA1671, SLC29A4, CXXC1, ILF3,
ZDHHC14, DMRTA1, SSBP2, ETV1, PHIP, RITA1, LRRC47, JPT1, LDB1, GPR161, SPRED3, SATB1, KDM1A, AK3, RNF38, RAB11FIP5, KIF1B, TP53INP1, NOP58, TDG, PPP4R2, ZSWIM4, DIO2, ATMIN, WSB1,
PPP2R1B, TOP1, CNTRL, SLC17A5, AKNA, GASK1B, TIMP3, GIPC1, DIP2C, CADM4, MT1X, SLC39A13, SLC4A4, ABL1, MEX3B, ETNK1, RP9, ZNF286B, SEMA4C, HSPA5, TFDP2, CAVIN1, MACO1, CTDSP2, CCNG1,
LACTB, DLGAP4, RERE, RPAIN, STK38L, FAM222B, SLC25A29, NOP56, HBP1, ZNF503, PLEKHA8, ZSCAN2, YPEL1, GNAI1, MARCKSL1, CDK8, SQLE, GIP, NHSL1, TTBK2, CNOT8, GAB2, ZNF184, TCAF1, PPARG,
MED12, RTF1, CHMP1B, TBC1D2, MICAL2, P2RX7, CDC25B, HOXC9, DAPK1, TCF3, FHOD1, LASP1, PIK3R3, TRAM2, ARRDC3, RBMX, ZKSCAN3, ZNF462, PDLIM7, ARID1A, IP6K2, AP1S2, BAZ2B, JUP, JUN,
CLGN, SPRY1, ZNF821, TMCC2, YPEL4, MYL12B, KDM2B, PLXND1, EFR3B, NINL, SH3PXD2B, NCK2, RAB11FIP4, CACFD1, TRIB3, ZNF8, TET1, SLC16A3, SNAPC3, MTHFR, PGRMC2, TCF4, UPP1, UTP18, UBE2T,
CACNB3, MACROH2A2, TMSB10, PBRM1, LMO4, DHX37, RAB35, NIFK, BUB1B, LRRC8B, UBXN4, CHD6, ABHD17B, CPT1A, RTKN2, MVK, SLC2A14, ZFP90, IFI44L, ASF1A, MAVS, MEX3C, SLC7A11, HSPB8, PARD6G,
JADE2, ZNF516, SLC1A5, ITGA2, ARG2, APLF, PELI1, MAP3K2, PKIA, SIAH1, STK38, DNAJB2, HSDL1, CEP152, WDR43, TNS2, RHOBTB1, CCDC88C, NCOR2, MSC, TTC7A, SLC30A1, TUBA4A, ARL8A, HERPUD1,
ADAT1, MAP1A, GREM1, PAIP1, LMNA, HOXA11, DKC1, NDRG4, TENT5A, LRRFIP1, RETREG2, SYNRG, SORBS1, PPP1R9A, SLC25A37, LRP12, IVNS1ABP, GBP3, PUM1, HAGHL, TLE4, NABP1, EXT1, TEAD2, SYNJ2,
ARID2, DHTKD1, PPRC1, OXR1, EFNA4, SYNE2, PCDHB16, HYAL2, RNF44, CAMSAP2, NR2F6, MRPL42, TSPAN6, KIF15, HK1, FBXO21, ENY2, DCBLD1, FNBP1L, PXDC1, RBMS2, CCNG2, MAPK8, FAM89B, NASP,
ZNF397, DNAJC12, FOXN3, CXXC5, RAB27B, KDM6B, CENPT, MVD, CTDSP1, TNFRSF1A, GBP1, ARL5B, LUC7L, RHBDF1, ADNP, RAD54L2, ZNF365, ELF1, FILIP1L, SESTD1, LDLR, MNAT1, PIAS1, KRT18, NRG1,
CPSF6, PSMG3, HS3ST3A1, PHF21A, TRIP10, CALHM5, ARHGEF19, SLC39A14, SETMAR, BTG3, ATF7IP, SLC37A3, SALL2, CWC27, ATP2B1, RIN1, L3MBTL3, ODF2L, BDKRB2, MYO1E, AFF4, FAM117B, FZD3, TBC1D16, MDK,
ACAT2, CCDC112, SPSB2, HDAC2, TNFSF10, ZFP36L1, PPM1D, ZC4H2, DOCK4, EXOC5, SELENOP, TRIM16L, RXRA, NEXN, SERTAD4
